Organism: Mus musculus
Source: Rat Genome Database disease ontology annotations
Further genes annotated only to more specific terms: 604
Evidence codes: IMP mutant phenotype; ISO sequence orthology

Genes annotated directly (27):
- Taok1 (TAO kinase 1): ISO from ClinVar PMID:25741868
- Il13 (interleukin 13): ISO PMID:14633438
- Tango2 (transport and golgi organization 2): ISO from ClinVar PMID:25741868
- Oca2 (oculocutaneous albinism II): ISO from ClinVar PMID:23010199
- Naa30 (N(alpha)-acetyltransferase 30, NatC catalytic subunit): ISO from ClinVar
- Lepr (leptin receptor): ISO from CTD PMID:17229951
- Irf1 (interferon regulatory factor 1): IMP PMID:10497103
- Mx1 (MX dynamin-like GTPase 1): ISO PMID:25542463
- Cftr (CF transmembrane conductance regulator): ISO from ClinVar PMID:1695717
- Mbl2 (mannose-binding lectin (protein C) 2): ISO PMID:19767106 | susceptibility, ISO PMID:15249448; ISO PMID:19169708; ISO PMID:28403045
- Tnf (tumor necrosis factor): ISO PMID:14633438
- Cxcr3 (C-X-C motif chemokine receptor 3): IMP PMID:19039768
- Cacna1d (calcium channel, voltage-dependent, L type, alpha 1D subunit): ISO from ClinVar PMID:25741868
- Son (Son DNA binding protein): ISO from ClinVar PMID:25741868
- Il6ra (interleukin 6 receptor, alpha): ISO PMID:20951753
- Il16 (interleukin 16): ISO PMID:14633438
- Vdr (vitamin D (1,25-dihydroxyvitamin D3) receptor): susceptibility, ISO PMID:30132432
- Rpgr (retinitis pigmentosa GTPase regulator): ISO from CTD PMID:12920075
- Il4 (interleukin 4): ISO PMID:20573437
- Bdnf (brain derived neurotrophic factor): ISO PMID:17317133
- H2-M3 (histocompatibility 2, M region locus 3): ISO PMID:19775370
- Ikbkb (inhibitor of kappaB kinase beta): ISO from ClinVar PMID:25741868
- Lrba (LPS-responsive beige-like anchor): ISO from ClinVar PMID:25741868
- Fbln5 (fibulin 5): ISO from CTD PMID:12189163
- F11 (coagulation factor XI): ISO from ClinVar PMID:15026311
- Irf3 (interferon regulatory factor 3): IMP PMID:17027894
- Col2a1 (collagen, type II, alpha 1): ISO from ClinVar PMID:20179744

Disease: Respiratory Tract Infections
Invasion of the host RESPIRATORY SYSTEM by microorganisms, usually leading to pathological processes or diseases.
Identifier: DOID:9008680
Synonyms: Respiratory Infections; Respiratory Tract Infection; Upper Respiratory Infection; Upper Respiratory Infections; Upper Respiratory Tract Infections
Parent terms: is a respiratory system disease
Child terms with annotated genes: sinusitis (81); primary ciliary dyskinesia 55 (2); recurrent respiratory papillomatosis (8); X-linked retinitis pigmentosa and sinorespiratory infections (2); pleurisy (36); legionellosis (15); common cold (20); pleural tuberculosis (12); pertussis (1); rhinoscleroma (2); respiratory syncytial virus infectious disease (65); pharyngitis (3); severe acute respiratory syndrome (91); pulmonary tuberculosis (105); pleural empyema (3); rhinitis (218); pneumonia (289); bronchitis (109); Human Influenza (116); Parasitic Lung Diseases (2); RESPIRATORY INFECTIONS, RECURRENT, AND FAILURE TO THRIVE WITH OR WITHOUT DIARRHEA (1); Fungal Lung Diseases (62); Bacterial Lung Diseases (165)
